# BC13

Organism: Homo sapiens
Source: Probes & Drugs

Targets (4):
- BRD3 (bromodomain containing 3): biochemical pActivity 6.04
- CCND3 (cyclin D3): cellular pActivity 7.44
- BRD4 (bromodomain containing 4): biochemical pActivity 6.74
- CDK6 (cyclin dependent kinase 6): cellular pActivity 7.44
